Organism: Mus musculus
Source: Gene Ontology annotations
Aspect: molecular function
Evidence codes: ISO sequence orthology

Genes annotated directly (2):
- Pin1: enables, ISO
- Pin1rt1: enables, ISO

Further genes annotated to more specific terms (37):
Aip Aipl1 Cwc27 Degs1 Degs1l Fkbp10 Fkbp11 Fkbp14 Fkbp1a Fkbp1b Fkbp2 Fkbp3 Fkbp4 Fkbp5 Fkbp7 Fkbp8 Fkbp9 Gstz1 Nktr Pin4 Ppia Ppib Ppic Ppid Ppie
Ppif Ppig Ppih Ppil1 Ppil2 Ppil3 Ppil4 Ppil6 Ppwd1 Ptpa Ranbp2 Rpe65

GO term: cis-trans isomerase activity
Catalysis of a reaction that interconverts cis and trans isomers. Atoms or groups are termed cis or trans to one another when they lie respectively on the same or on opposite sides of a reference plane identifiable as common among stereoisomers.
Identifier: GO:0016859
Parent terms: is a isomerase activity
Child terms with annotated genes: peptidyl-prolyl cis-trans isomerase activity (35); maleylacetoacetate isomerase activity (1); retinol isomerase activity (3)
